# Anaphylaxis

Organism: Rattus norvegicus
Source: Rat Genome Database disease ontology annotations
Evidence codes: IMP mutant phenotype; ISO sequence orthology

An acute hypersensitivity reaction due to exposure to a previously encountered ANTIGEN. The reaction may include rapidly progressing URTICARIA, respiratory distress, vascular collapse, systemic SHOCK, and death.

Genes annotated directly (17):
- Cabs1 (calcium binding protein, spermatid associated 1): treatment, ISO PMID:25632019
- Vcam1 (vascular cell adhesion molecule 1): IMP PMID:21604443
- Ltb4r (leukotriene B4 receptor): ISO from CTD PMID:10934231
- Cma1 (chymase 1): ISO PMID:17081716
- Grap2 (GRB2-related adaptor protein 2): ameliorates, ISO PMID:18664516
- Nlrp3 (NLR family, pyrin domain containing 3): ISO from CTD PMID:19767079
- Hp (haptoglobin): ISO PMID:12147031
- Ptgs2 (prostaglandin-endoperoxide synthase 2): IMP PMID:18480553; ISO PMID:17822719
- Ptgs1 (prostaglandin-endoperoxide synthase 1): IMP PMID:18480553
- Adrb1 (adrenoceptor beta 1): disease progression, IMP PMID:20959119
- Fcgr2a (Fc gamma receptor 2A): ISO PMID:26396093 | susceptibility, ISO PMID:23545275
- Agt (angiotensinogen): ISO PMID:1422942
- Hdac3 (histone deacetylase 3): ISO PMID:24619412
- Aspg (asparaginase): ISO from CTD PMID:65671
- Btk (Bruton tyrosine kinase): treatment, IMP PMID:22228807
- Il4 (interleukin 4): ISO PMID:24468678; ISO PMID:28095662
- Kng1 (kininogen 1): ISO from CTD PMID:7623993

Identifier: DOID:9007278
Synonyms: Anaphylactic Reaction; Anaphylactic Reactions; Anaphylactic Shock
Parent terms: is a Immediate Hypersensitivity
